MP_ABSENT_RETINA_ROD_CELLS
Mus musculus, MSigDB 2026.2.Mm, Mammalian Phenotype Ontology

absence of one of the photoreceptor cell types of the vertebrate retina, in which the photopigment is in stacks of membranous disks separate from the outer cell membrane

Exact source: MP:0008454

Members (7):
Rd3, Mitf, Rorb, Nrl, Bsg, Pde6b, Prph2
